Organism: Homo sapiens
Source: Harmonizome dataset DisGeNET Gene-Phenotype Associations
Set type: phenotype
Association: gene-phenotype associations curated from genetic association studies
Measurement: genetic association by data aggregation from genome-wide association and other genetic association studies

Genes (49):
ABCC8 ACTL6B ADNP AEBP1 ASXL2 ATRX AUTS2 CERT1 COLQ DBH DES DGUOK GCK GSN INS KCNJ11 KIF21A KMT2A KRAS LAMB2 MIPEP MUSK NDUFAF3 NDUFB8 NDUFS2
NGLY1 PACS1 PAH PDX1 PHOX2A PLAGL1 PLEC PMPCA PTCH1 PTPN11 RAD21 RNASEH1 RRM2B SCO2 SETD5 ST3GAL5 STAC3 STAT3 SURF1 TBC1D24 TK2 TUBB3 TWNK ZFP57

Set: Bilateral Ptosis
Link: https://www.disgenet.org/browser/0/1/0/C1865916
